Organism: Caenorhabditis elegans
Source: Gene Ontology annotations
Aspect: molecular function
Evidence codes: IBA biological aspect of ancestor; IEA electronic annotation

Genes annotated directly (4):
- F02E9.7 (Tartrate-resistant acid phosphatase type 5): enables, IBA
- frh-1 (Frataxin, mitochondrial): enables, IEA; IBA
- ftn-1 (Ferritin): enables, IEA; IBA
- ftn-2 (Ferritin): enables, IEA; IBA

GO term: ferric iron binding
Binding to a ferric iron ion, Fe(III).
Identifier: GO:0008199
Parent terms: is a iron ion binding
